Set: BL4578 (BTAF1)
Species: Homo sapiens
Database: Harmonizome dataset NURSA Protein Complexes
Set type: protein complex
Association: protein-protein complex associations by identification of protein in complex recovered using IP-MS
Measurement: protein complex by immuno-precipitation followed by mass spectrometry

Genes (44):
B3GLCT, BTAF1, CLTC, CPNE4, DARS1, DCD, DLST, DSG1, EEF1A2, EEF1B2, EEF1D, EPRS1, EPS15L1, FBXO30, FLNA, HRNR, HSP90AA1, HSP90AB1, HSPA1B, HSPA2, HSPA6, HSPA8, HUWE1, JARID2, LMNA,
LYZ, MAGEB6, NOLC1, NUCLEOLIN, PARP1, PFDN2, PRDX1, RAD54B, RBBP7, REST, RPS14, RPS19, RPS8, RUVBL2, TCOF1, TOP2A, TUBB, TXLNA, UBQLN1
